Ulnar deviation of hand
Homo sapiens, DisGeNET, all sources

UMLS: C0241521
Class: Finding

Score 0.1 to 0.3 (12):
COMP, LBR, MUSK, PAX3, PEX1, MAP3K7, MAFB, CILK1, RBM28, ADGRG6, ALG9, ASXL3
